CASZ1 (Homo sapiens): relations recorded in curated interaction databases

CASZ1 interacts with APEX1 (BioGRID) [PMID 34079125]; APP (BioGRID) [PMID 21832049]; AR (BioGRID) [PMID 33640491, 35785414]; ASF1A (BioGRID) [PMID 34079125]; BAG4 (IntAct/BioGRID) [PMID 25640309]; BCAR3 (IntAct/BioGRID) [PMID 25640309]; BTF3 (BioGRID) [PMID 33644029]; CENPA (BioGRID) [PMID 34079125]; COIL (BioGRID) [PMID 34079125]; DDA1 (BioGRID) [PMID 37689310]; DHX8 (BioGRID) [PMID 34079125]; EED (BioGRID) [PMID 24457600]; ESR1 (IntAct/BioGRID) [PMID 31527615]; ESR2 (IntAct/BioGRID) [PMID 25640309, 29509190]; FHIP1B (IntAct) [PMID 34882091]; GOLGA2 (BioGRID) [PMID 34079125]; H3-3A (BioGRID) [PMID 36089195]; H3-3B (BioGRID) [PMID 36089195]; H4C1 (BioGRID) [PMID 30804502]; H4C11 (BioGRID) [PMID 30804502]; H4C12 (BioGRID) [PMID 30804502]; H4C13 (BioGRID) [PMID 30804502]; H4C14 (BioGRID) [PMID 30804502]; H4C15 (BioGRID) [PMID 30804502]; H4C16 (BioGRID) [PMID 30804502].
CASZ1 interacts with H4C2 (BioGRID) [PMID 30804502]; H4C3 (BioGRID) [PMID 30804502]; H4C4 (BioGRID) [PMID 30804502]; H4C5 (BioGRID) [PMID 30804502]; H4C6 (BioGRID) [PMID 30804502]; H4C8 (BioGRID) [PMID 30804502]; H4C9 (BioGRID) [PMID 30804502]; HDAC1 (BioGRID) [PMID 35271311]; HDAC2 (BioGRID) [PMID 35271311]; HNRNPL (BioGRID) [PMID 28611215]; MKRN2 (BioGRID) [PMID 32460013]; NR3C1 (BioGRID) [PMID 31182584]; PALB2 (IntAct/BioGRID) [PMID 25640309]; PARP1 (BioGRID) [PMID 34079125]; PKM (IntAct) [PMID 24606918]; POLR1E (BioGRID) [PMID 34079125]; PPM1D (IntAct/BioGRID) [PMID 25640309]; PTPN1 (IntAct/BioGRID) [PMID 25640309]; RAF1 (IntAct/BioGRID) [PMID 25640309]; RNF4 (BioGRID) [PMID 29180619]; SFMBT2 (IntAct/BioGRID) [PMID 24981860]; SOX7 (IntAct) [PMID 35016035]; TEAD2 (IntAct/BioGRID) [PMID 25609649]; TOP3B (BioGRID) [PMID 35748872]; TRIM25 (BioGRID) [PMID 29117863].
CASZ1 interacts with VIRMA (BioGRID) [PMID 29507755]; WT1 (IntAct/BioGRID) [PMID 25640309].